Organism: Danio rerio
Source: Gene Ontology annotations
Aspect: cellular component
Evidence codes: IBA biological aspect of ancestor; IEA electronic annotation

Genes annotated directly (1):
- cdc5l (cell division cycle 5 like): part of, IEA

Genes annotated directly: part of, IBA (4):
- crnkl1 (crooked neck pre-mRNA splicing factor 1)
- rbm22 (RNA binding motif protein 22)
- syf2 (SYF2 pre-mRNA-splicing factor)
- bcas2 (BCAS2 pre-mRNA processing factor)

GO term: Prp19 complex
A protein complex consisting of Prp19 and associated proteins that is involved in the transition from the precatalytic spliceosome to the activated form that catalyzes step 1 of splicing, and which remains associated with the spliceosome through the second catalytic step. It is widely conserved, found in both yeast and mammals, though the exact composition varies. In S. cerevisiae, it contains Prp19p, Ntc20p, Snt309p, Isy1p, Syf2p, Cwc2p, Prp46p, Clf1p, Cef1p, and Syf1p.
Identifier: GO:0000974
Parent terms: is a protein-containing complex
